# mitochondrial ATP transmembrane transport

Organism: Homo sapiens
Source: Gene Ontology annotations
Aspect: biological process
Evidence codes: IBA biological aspect of ancestor; IDA direct assay; IEA electronic annotation; IMP mutant phenotype; ISS sequence or structural similarity

The process in which ATP is transported across a mitochondrial membrane, into or out of the mitochondrion.

Genes annotated directly (8):
- SLC25A31 (solute carrier family 25 member 31): involved in, IEA; IBA
- ADCY10 (adenylate cyclase 10): involved in, IEA
- SLC25A24 (solute carrier family 25 member 24): involved in, IDA PMID:15123600; IMP PMID:22015608; IBA
- SLC25A6 (solute carrier family 25 member 6): involved in, IEA; IBA
- SLC25A23 (solute carrier family 25 member 23): involved in, IDA PMID:15123600; IBA
- SLC25A41 (solute carrier family 25 member 41): involved in, ISS; IBA; IEA
- SLC25A5 (solute carrier family 25 member 5): involved in, IEA; ISS; IBA
- SLC25A4 (solute carrier family 25 member 4): involved in, IDA PMID:21586654; IEA; IBA

Identifier: GO:1990544
Parent terms: is a ATP transport; is a purine-containing compound transmembrane transport; is a nucleotide transmembrane transport
